MP_INCREASED_T_CELL_APOPTOSIS
Mus musculus, MSigDB 2026.2.Mm, Mammalian Phenotype Ontology

increase in the number of T cells undergoing programmed cell death

Exact source: MP:0006413

Members (58):
Bcl11b, Bcl2, Birc6, Braf, Cd27, Cd28, Cd38, Cd3e, Cd3g, Cdk6, Chi3l1, Colgalt2, Copg1, Cops6, Coro1a, Cyrib, Dck, Dhx58, Dnmt3b, Dusp5, Faim, Fcmr, Foxp3, Il15ra, Ing1,
Lect2, Lig4, Lrrc8a, Mertk, Nfkbia, Nhej1, Notch1, Parl, Pknox1, Pnp, Pole3, Prkcq, Ptprc, Rap1gds1, Ripk1, Rnf8, Rorc, Rpl22, Rps27l, Runx1, Slfn2, St14, Stat3, Stk4, Stub1,
Tle4, Tnfrsf18, Tpp2, Traf2, Trp53, Trp73, Twsg1, Usp4
